# pi-body

Organism: Gallus gallus
Source: Gene Ontology annotations
Aspect: cellular component
Evidence codes: IBA biological aspect of ancestor; IEA electronic annotation

A P granule that contains the PIWIL2-TDRD1 module, a set of proteins that act in the primary piRNA pathway. The pi-body corresponds to the cementing material between mitochondria found in gonocytes.

Genes annotated directly (3):
- TDRD1 (tudor domain containing 1): located in, IEA
- ASZ1 (ankyrin repeat, SAM and basic leucine zipper domain containing 1): is active in, IBA | located in, IEA
- TDRD5 (tudor domain containing 5): located in, IEA

Identifier: GO:0071546
Synonyms: intermitochondrial cement
Parent terms: is a P granule
